Organism: Homo sapiens
Source: Probes & Drugs

Targets (11):
- FTL (ferritin light chain): biochemical pActivity 5.8
- RORC (RAR related orphan receptor C): biochemical pActivity 5.35
- IMPA1 (inositol monophosphatase 1): biochemical pActivity 4.7
- NPSR1 (neuropeptide S receptor 1): biochemical pActivity 5.0
- HTT (huntingtin): biochemical pActivity 6.05
- S1PR2 (sphingosine-1-phosphate receptor 2): biochemical pActivity 6.04; cellular pActivity 7.05
- MAPT (microtubule associated protein tau): biochemical pActivity 4.75
- ALDH1A1 (aldehyde dehydrogenase 1 family member A1): biochemical pActivity 4.7
- LMNA (lamin A/C): biochemical pActivity 5.05
- MEN1 (menin 1): biochemical pActivity 5.6
- KMT2A (lysine methyltransferase 2A): biochemical pActivity 5.6

Compound: AMDE-1
